# cilium-dependent cell motility

Organism: Xenopus laevis
Source: Gene Ontology annotations
Aspect: biological process
Evidence codes: IEA electronic annotation; ISS sequence or structural similarity

Cell motility due to the motion of one or more eukaryotic cilia. A eukaryotic cilium is a specialized organelle that consists of a filiform extrusion of the cell surface. Each cilium is bounded by an extrusion of the cytoplasmic (plasma) membrane, and contains a regular longitudinal array of microtubules, anchored basally in a centriole.

Genes annotated directly (2):
- dnaaf2.L (dynein, axonemal, assembly factor 2 L homeolog): acts upstream of or within, IEA
- drc1.L (dynein regulatory complex subunit 1 L homeolog): acts upstream of or within, ISS

Further genes annotated to more specific terms (20):
cep78.L cfap107.L cfap44.L cfap46.L cfap68.L dnaaf11.L dnah1.L dnah12.L dnali1.S ints13.S rsph6a.L rsph9.L tekt1.L tekt1.S tekt2.L tekt2.S tekt3.L tekt3.S tekt4.S yif1b.L

Identifier: GO:0060285
Synonyms: cilium cell motility; microtubule-based flagellar cell motility
Parent terms: is a cilium or flagellum-dependent cell motility
Child terms with annotated genes: flagellated sperm motility (10); cilium movement involved in cell motility (20)
